# negative regulation of DNA strand resection involved in replication fork processing

Organism: Saccharomyces cerevisiae S288C
Source: Gene Ontology annotations
Aspect: biological process
Evidence codes: IMP mutant phenotype

Any process that stops, prevents, or reduces the frequency, rate or extent of DNA strand resection involved in replication fork processing.

Genes annotated directly (1):
- RAD9 (chromatin-binding protein RAD9): involved in, IMP PMID:25637499

Identifier: GO:0110027
Parent terms: is a regulation of DNA strand resection involved in replication fork processing; is a negative regulation of DNA-templated DNA replication
Regulates: negatively regulates DNA strand resection involved in replication fork processing
